Organism: Homo sapiens
Source: Harmonizome
Gene-phenotype associations extracted from published GWAS by automated text-mining

Basal Ganglia Hemorrhage: RETN
Intracranial Arterial Diseases: ACE, F2, F5, MTHFR, NOS3
Stomatitis, Herpetic: APOE
Subdural Effusion: PDGFRA, PDGFRB
Dental Occlusion, Traumatic: IL1A, IL1B
Pattern Recognition, Physiological: OXTR
Brain Death: ADRB1, ADRB2, AMPD1
Encephalomyelitis, Acute Disseminated: HLA-DPA1, HLA-DQA1, HLA-DQB1, HLA-DRB1
Hearing Loss, Mixed Conductive-Sensorineural: GJB2
Knee Injuries: COL5A1, HLA-A, HLA-B, HLA-C, HLA-DQB1, HLA-DRB1
Lymphoma, Lymphoblastic: MTHFR
Anemia, Hemolytic, Autoimmune: CTLA4, IL10, IL12A, LTA, MBL2, TNF
Bowen's Disease: CDKN1A, PTGS2, TERT
Leukemia, Monocytic, Acute: ABCB1
Rupture, Spontaneous: BDNF, CD40, ELN, HRAS, ITGB3, MMP12
Glomus Tumor: RET, SDHB, SDHD, VHL
  A hemangiopericytic tumor that is a mesenchymal neoplasm composed of cells that closely resemble the modified smooth muscle cells of the normal glomus body. (Human Disease Ontology, DOID_2431)
Aging, Premature: APOE, CYP2E1, KL, LMNA, TERT
Tongue, Fissured: HLA-A, HLA-B, HLA-C, HLA-DQB1, HLA-DRB1
  OMIM mapping confirmed by DO. [SN]. (Human Disease Ontology, DOID_11514)
Alcohol-Induced Disorders: ADH1B, ADH1C, ADH7, ALDH2, GABRA2
Antithrombin III Deficiency: F2, F5, MTHFR, PROC, PROS1, SERPINC1
  An inherited blood coagulation disease characterized by the tendency to form clots in the veins. (Human Disease Ontology, DOID_3755)
Venous Insufficiency: COL1A2, CYP2A6, F2, F5, MTHFR, SERPINE1
  A vein disease that is characterized by impaired flow of blood through the veins. (Human Disease Ontology, DOID_10128)
Biliary Tract Diseases: ABCB11, ABCB4, ABCC2, ATP8B1, CCR5, NR1H4

Collection: HuGE Navigator Gene-Phenotype Associations
